# PMC8033157 F3

Organism: Homo sapiens
Source: Enrichr library PFOCR Pathways 2023
Set type: genes read from a pathway figure of a published paper
Resource: https://pfocr.wikipathways.org/

Genes (16):
- IRF9 (interferon regulatory factor 9)
- CGAS (cyclic GMP-AMP synthase)
- TBK1 (TANK binding kinase 1)
- TRAF3 (TNF receptor associated factor 3)
- IRF3 (interferon regulatory factor 3)
- MAVS (mitochondrial antiviral signaling protein)
- ISG15 (ISG15 ubiquitin like modifier)
- TYK2 (tyrosine kinase 2)
- ADAM17 (ADAM metallopeptidase domain 17)
- TRAF6 (TNF receptor associated factor 6)
- STAT2 (signal transducer and activator of transcription 2)
- IRF7 (interferon regulatory factor 7)
- NF2 (NF2, moesin-ezrin-radixin like (MERLIN) tumor suppressor)
- TLR4 (toll like receptor 4)
- RNASEL (ribonuclease L)
- ACE2 (angiotensin converting enzyme 2)

Study: PMC8033157
